GO term: mitochondrial double-strand break repair via homologous recombination
Species: Schizosaccharomyces pombe
Database: Gene Ontology annotations
Description: The repair of a double-strand break in mitochondrial DNA in which the broken DNA molecule is repaired using homologous sequences.
Identifier: GO:0097552
Synonyms: mtDSB repair via homologous recombination
Parent terms: is a recombinational repair; is a mitochondrial double-strand break repair
Aspect: biological process
Evidence codes: IBA biological aspect of ancestor

Genes annotated directly (1):
- mre11 (Mre11 nuclease): involved in, IBA
